Gene list: PMC7366106 F8
Species: Homo sapiens
Database: Enrichr library PFOCR Pathways 2023
Study: PMC7366106
Set type: genes read from a pathway figure of a published paper
Resource: https://pfocr.wikipathways.org/

Genes (19):
LIF, NLK, FOS, IL6, MMP3, ALPL, SELE, FADD, TRAF3, C2, MLKL, CASP3, ITCH, AKP3, TNF, JUN, TRAF2, TRADD, ALPI
